Organism: Bos taurus
Source: Gene Ontology annotations
Aspect: biological process
Evidence codes: IEA electronic annotation

Genes annotated directly (1):
- CAMK1 (calcium/calmodulin dependent protein kinase I): involved in, IEA

GO term: positive regulation of synapse structural plasticity
Any process that activates, maintains or increases the frequency, rate or extent of synaptic structural plasticity.
Identifier: GO:0051835
Synonyms: up regulation of synapse structural plasticity; up-regulation of synapse structural plasticity; upregulation of synapse structural plasticity
Parent terms: is a positive regulation of cellular component organization; is a regulation of synapse structural plasticity
